Pathway: Hyperprolinemia Type I
Species: Mus musculus
Database: SMPDB, Enrichment Map gene sets
Identifier: SMP0000361
Note: members projected from human orthologs

Genes (20):
- Ass1 (argininosuccinate synthetase 1)
- Otc (ornithine transcarbamylase)
- P4ha3 (procollagen-proline, 2-oxoglutarate 4-dioxygenase (proline 4-hydroxylase), alpha polypeptide III)
- Pycr2 (pyrroline-5-carboxylate reductase family, member 2)
- Asl (argininosuccinate lyase)
- Gamt (guanidinoacetate methyltransferase)
- Slc25a15 (solute carrier family 25 (mitochondrial carrier ornithine transporter), member 15)
- Prodh (proline dehydrogenase)
- Gatm (glycine amidinotransferase (L-arginine:glycine amidinotransferase))
- Ckb (creatine kinase, brain)
- Rars2 (arginyl-tRNA synthetase 2, mitochondrial)
- Cps1 (carbamoyl-phosphate synthetase 1)
- Aldh4a1 (aldehyde dehydrogenase 4 family, member A1)
- Nos1 (nitric oxide synthase 1, neuronal)
- Oat (ornithine aminotransferase)
- Eprs1 (glutamyl-prolyl-tRNA synthetase 1)
- Got1 (glutamic-oxaloacetic transaminase 1, soluble)
- Arg1 (arginase, liver)
- Dao (D-amino acid oxidase)
- Glud1 (glutamate dehydrogenase 1)
